# negative regulation of isotype switching to IgE isotypes

Organism: Mus musculus
Source: Gene Ontology annotations
Aspect: biological process
Evidence codes: IGI genetic interaction; IMP mutant phenotype

Any process that stops, prevents, or reduces the frequency, rate or extent of isotype switching to IgE isotypes.

Genes annotated directly (3):
- Foxp3 (forkhead box P3): acts upstream of or within, IMP (negatively regulates isotype switching to IgE isotypes) PMID:16275384
- Bcl6 (B cell leukemia/lymphoma 6): acts upstream of or within, IGI with Stat6 (negatively regulates isotype switching to IgE isotypes) PMID:10490661; IMP (negatively regulates isotype switching to IgE isotypes) PMID:10490661
- Ndfip1 (Nedd4 family interacting protein 1): acts upstream of or within, IMP PMID:17137798

Identifier: GO:0048294
Synonyms: down regulation of isotype switching to IgE isotypes; down-regulation of isotype switching to IgE isotypes; downregulation of isotype switching to IgE isotypes; negative regulation of class switch recombination to IgE isotypes; negative regulation of class switching to IgE isotypes; negative regulation of isotype switch recombination to IgE isotypes
Parent terms: is a negative regulation of isotype switching; is a regulation of isotype switching to IgE isotypes
Regulates: negatively regulates isotype switching to IgE isotypes
